Organism: Macaca mulatta
Source: Gene Ontology annotations
Aspect: cellular component
Evidence codes: IBA biological aspect of ancestor; IEA electronic annotation

Genes annotated directly (3):
- ERCC1 (ERCC excision repair 1, endonuclease non-catalytic subunit): part of, IEA; IBA
- ERCC4 (ERCC excision repair 4, endonuclease catalytic subunit): part of, IBA; IEA
- XPA: part of, IBA

GO term: nucleotide-excision repair factor 1 complex
One of several protein complexes involved in nucleotide-excision repair; possesses DNA damage recognition and endodeoxynuclease activities. In S. cerevisiae, it is composed of Rad1p, Rad10p, and Rad14p; in human the subunits are ERCC4/XPF, ERCC1 and XPA, respectively.
Identifier: GO:0000110
Synonyms: NEF1 complex; XPA-ERCC1-ERCC4 complex
Parent terms: is a nucleotide-excision repair complex
